# P2Y receptors

Organism: Homo sapiens
Source: Harmonizome dataset Reactome Pathways 2014
Set type: pathway

Genes (12):
P2RY10, LPAR6, P2RY14, P2RY1, P2RY11, P2RY4, P2RY2, P2RY13, LPAR4, P2RY12, GPR17, P2RY6

Link: http://www.reactome.org/PathwayBrowser/#/R-HSA-417957
